# TFDP2 (transcription factor Dp-2)

Organism: Homo sapiens
Source: ChEA3 tissue library, lymphatic
Content: genes co-expressed with the factor in samples of this tissue

Co-expressed genes (300):
SATB1, ARPP21, TCF12, CHRNA3, CD1A, PITPNM2, CD8B2, UGT3A2, ELOVL4, TSHR, MAP1A, SCAI, EI24P2, RPL7P45, RAG2, CALN1, OPALIN, DNTT, E2F2, TRBV5-7, CD1E, CEP128, IKZF2, GPRASP3P1, PTCRA,
TRBV4-3, CD1B, BCL11B, LEF1, OR10T1P, TRBC2, MTA3, TBC1D19, MTCO2P1, TRBV3-2, AOX3P, TRAJ11, GAL3ST4, RAD23BP1, MCHR1, GAPDHP37, TENM1, RP11-114N19.5, OR10T2, SH2D7, NMNAT1P1, SLC7A3, SH3GL3, CCR9, VWC2L,
BHLHE23, PLCL1, H2AC8, RPL17P3, ABCF2P2, TRBV8-2, PXYLP1, SRY, H2AC14, TRBV15, CAMK4, AC007253.1, GSE1, TRBV12-5, TRAJ38, PRSS59P, EPHB6, CHD1, LDLRAD4, TRAJ51, TRAJ40, H2BC7, RAG1, TRAJ13, ARL5C,
NEIL3, H2AC20, OR10K2, GRAP2, IGHVIII-44, H2BC12L, RP11-666F17.2, H2AC16, DRP2, RP11-723O4.6, TERT, TRBV6-7, H2BC13, MED13L, TRBV12-3, CD8B, TRBV12-4, IGHV3-19, AL109927.1, MKI67, TRBV1, PAFAH2, CDK6, H3C10, TCF7,
H2BC9, HNRNPA3P11, SMPD3, AC006994.1, NLGN4X, H2BC4, THEMIS, H2BC17, SOX4, USP32P3, IGHVIII-38-1, H2BC6, PCSK5, H4C11, PTP4A2, H2BC5, RPL35AP18, RNASEH2B, UHRF1, TRBV5-6, TRBV30, GJB6, H2AC19, CCDC171, MDM4,
ZNF280D, PPP1R1C, H3C2, TTK, SNRPFP2, LETM1, H2BC14, MSI2, IGHV3-37, TRBV9, TRBV5-5, TRAJ14, FBXL12, SSTR3, H2AC13, H3C7, ITPR2, RP11-17E4.1, HSPA8P3, H4C1, MOB1B, TRBV8-1, TRAV40, ASPM, H4C14,
CD3G, ADGRB2, TRBV4-2, ABCG4, H2BC27P, NAT14, H2BC3, CIB2, TRAV41, SNRPGP18, NUCB2, H2BC10, H3C3, RP11-764I5.1, H3C8, H3C4, HSPA8P20, TRAJ7, ANAPC1P1, H4C4, ZNF496, IGHVII-43-1D, RP1-34B20.21, TRAJ45, TRBV6-2,
RP11-524C21.1, H1-4, MAL, TRAV26-2, ARID2, LZTFL1, STMN1, RP11-126O22.8, H3C11, H4C6, AC074375.1, TRBV20-1, H1-2, SSBP2, TRBV13, CEP70, H2AC15, TRAJ20, TRBJ1-5, TRBV4-1, FOXO6, LAIR1, NPY, SLC9C1, HDAC7,
EDEM1, CYP2U1, KCNG3, NSD2, RP11-311H10.7, CEP85L, H2AC17, LDHAP2, KRT17P1, H1-5, RP11-127H13.1, YBX1P3, MYB, CUX1, TRAJ28, PELI2, H2AC11, TRBV26, ABCD3, TOP2A, H4C8, CCL25, TRAV37, TTC7A, ADA,
H1-3, AB019438.66, CCR12P, H2BC15, IGHV1-14, AE000661.36, GULOP, FAM106A, IRS1, RP3-509L4.3, GS1-111G14.1, ADORA2A, TRAJ5, RP11-31H5.1, TMPO, H2AC12, SLC7A6, MPHOSPH9, CFC1, N4BP2, TBATA, RP11-402K9.1, PTAR1, RP1-125I3.4, KCNA2,
RP11-536C10.3, TRAJ6, AC006042.8, RP11-123C21.3, PRKCG, TRBV6-5, TNRC6C, AXIN2, H2BC26, H2AC6, DUTP2, H2BC8, IGHVIII-25-1, TRAJ22, GLCCI1, MTND5P15, RP11-124L9.1, IGHV3-42, BEST3, H4C3, RP11-814E24.1, TRBV7-4, MBD5, TRBV6-6, PPATP2,
HIPK1, CBX2, OR10K1, ATP6V1G1P6, TASP1, ACVR2B, PAXIP1, TRAJ31, H2AC21, DGKA, TRBV12-2, SLC46A2, GCNT4, TRAV32, CTB-14A14.2, RP11-670E13.3, AOX2P, IL36A, TRAJ26, SP4, RP11-424C20.2, PI4KA, DAPK1, PRSS16, PSMB11
